Organism: Homo sapiens
Source: Enrichr library MAGMA Drugs and Diseases
Set type: genes mapped to variants associated with a trait
Resource: https://github.com/nybell/drugsets/tree/main/DATA/GENESETS

Genes (16):
- GHRL (ghrelin and obestatin prepropeptide)
- THBS1 (thrombospondin 1)
- CYP3A4 (cytochrome P450 family 3 subfamily A member 4)
- GFAP (glial fibrillary acidic protein)
- PTPRD (protein tyrosine phosphatase receptor type D)
- HSPA4 (heat shock protein family A (Hsp70) member 4)
- YES1 (YES proto-oncogene 1, Src family tyrosine kinase)
- ADIPOQ (adiponectin, C1Q and collagen domain containing)
- TRPM3 (transient receptor potential cation channel subfamily M member 3)
- TGFB1 (transforming growth factor beta 1)
- PPARG (peroxisome proliferator activated receptor gamma)
- SLC2A1 (solute carrier family 2 member 1)
- NR1I2 (nuclear receptor subfamily 1 group I member 2)
- G6PD (glucose-6-phosphate dehydrogenase)
- CYP3A5 (cytochrome P450 family 3 subfamily A member 5)
- CYP2C9 (cytochrome P450 family 2 subfamily C member 9)

Gene list: Pioglitazone
